Organism: Homo sapiens
Source: ChEA3 tissue library, skin
Content: genes co-expressed with the factor in samples of this tissue

Co-expressed genes (299):
ZNF750, KRT1, ALDH2, TGM5, SH3RF2, SACK1C, IL20RA, ATP6V1C2, DEGS2, UNC93A, ALDH3B2, TTC22, PIK3C2B, RAPGEFL1, WFDC5, CASP14, PPP1R13B, GSDMA, PPP2R2C, TRIM29, PLA2G4F, CASZ1, GRHL1, CYP4F22, BNIPL,
KPLCE, CERS3, ARG1, LORICRIN, CALML5, SERPINA12, ASPRV1, MUC15, PLBD1, THEM5, TMEM184A, CXCL14, AQP3, BSPRY, DSC3, LRATD1, CYP26B1, ABLIM1, ALOX12B, SDR42E1, PDZD2, RP11-599B13.9, IL22RA1, EMP2, CALML3,
GGT6, VAV3, EPHB6, LY6G6C, DUOX1, DAPL1, KRT78, SOX7, PERP, NCCRP1, CHP2, ITM2B, DLX3, NECTIN4, IL37, DLX5, MFSD6, PALMD, RASAL1, ANKRD35, EXPH5, GAREM1, NOD2, GATA3, KLF8,
CELSR2, FOXN1, CDSN, PLA2G4E, DSG1, CEBPA, KRT10, IFFO2, HS3ST6, EFNA3, RDH12, TIAM1, CTNNBIP1, LCE2B, BARX2, SLURP1, ALDH3A2, SDR16C5, C1orf21, TTC39B, DSC1, SERPINB12, ACER1, AQP5, GPR157,
ANKRD22, PKP1, PPM1L, ATG9B, ESYT3, PTGER3, EPHX3, MAST4, NDRG4, ARHGAP32, POF1B, TPRG1, BMP7, LYPD3, KLF3, TP53AIP1, MAFB, PARD6G, TINCR, FAM25A, NIPAL2, LTB4R, BICDL2, IDE, HLF,
BICDL1, FOXN3, BICD2, DMKN, TET3, RORA, ANXA9, SLC46A2, IMPA2, CREG1, ATP13A4, FGFR3, LCE1C, ELOVL4, BCL6, DOCK9, EGR3, KIAA1671, ALOXE3, DSP, THBD, EVPL, FGFR2, YBX3, FHIP1A,
EGLN3, PNRC1, BPIFC, LGALSL, GRHL3, KLK11, FOSL2, MEGF9, MCUR1, AZGP1, PLA2G4D, AZGP1P1, PTPN3, TACC2, PGLYRP3, KLK1, VIPR1, DUOXA1, PROM2, PSAPL1, KREMEN1, GRHL2, LY6D, CLIP1, NIPAL1,
SLC39A2, ABCA12, SPTSSB, KLF4, HOPX, PSORS1C2, ACKR1, PTK6, CA12, CDC42BPG, PRXL2A, MYH14, DLG2, ELOVL7, NKPD1, PLXDC2, ANO8, HR, MAPK13, GSDMC, PIK3C2G, SACK1F, HOMER2, NEURL1B, OTUB2,
CD36, RALGAPA2, TMEM79, MAB21L4, GAN, PLB1, PNPLA1, KRT2, RXRA, EPHX2, ENDOU, POU2F3, CD207, CLCA2, PRRG4, LRP4, SGPP2, KPRP, PPL, TMPRSS13, KCTD1, MPP7, NEBL, NMNAT3, SLC15A1,
ACP3, DEGS1, SLC5A1, RASSF5, GAB1, CARMIL3, CWH43, LIPM, IL36RN, CCDC120, CYP4F12, SACK1B, HPGD, ZBTB7B, NGEF, CALCOCO1, SLC28A3, MRTFB, LCE1E, BLMH, ARL5A, NOTCH3, CIDEB, RELCH, RAPGEF4,
BCL11A, ELMOD1, DGAT2, BDH1, WNT4, EPPK1, LONRF1, RORC, ARHGAP40, PAK6, PARM1, LCE2A, CAMK1D, SCEL, TET2, IPPK, SPTBN2, PER3, XG, SEMA3G, TRPV6, CLDN1, OTX1, TNFSF10, LCE6A,
CES4A, TMT1A, MAP3K1, SEMA4A, CSTA, AFF1, RHOV, CENPP, HLA-DQB2, ARHGEF4, IL34, IL1R2, CTNND1, FABP5, TFCP2L1, BCL11B, JMY, COBL, AADACL2, TPPP3, FLG, ALDH5A1, HAL, SLC37A2

Transcription factor: ZBTB7C (zinc finger and BTB domain containing 7C)
